Mus platythrix: curated Gene Ontology annotations
Source: UniProt-GOA
Evidence codes: ISS sequence or structural similarity

proteasome core complex (cellular component, GO:0005839)
- Psmb9 (Proteasome subunit beta type-9): part of, ISS

proteasome core complex, beta-subunit complex (cellular component, GO:0019774)
- Psmb9: part of, ISS

spermatoproteasome complex (cellular component, GO:1990111)
- Psmb9: part of, ISS
